alpha-tubulin binding
Candida albicans SC5314, Gene Ontology annotations

Binding to the microtubule constituent protein alpha-tubulin.

Identifier: GO:0043014
Synonyms: alpha tubulin binding
Parent terms: is a tubulin binding
Aspect: molecular function
Evidence codes: IBA biological aspect of ancestor

Genes annotated directly (2):
- CAALFM_C204410WA (uncharacterized protein): enables, IBA
- CAALFM_C406160WA (uncharacterized protein): enables, IBA
